microRNA set: mir-6715
Species: Mus musculus
Database: miEAA, miRBase Family precursor

microRNAs (1):
- mmu-mir-6715
